microRNA set: UNC79
Species: Homo sapiens
Database: miEAA, miRTarBase mature

microRNAs (1):
- hsa-miR-124-3p
